T70-White-Adipose Male 8W
Rattus norvegicus, Enrichr library MoTrPAC 2023

Set type: genes responding to endurance training in rat tissues
Resource: https://motrpac-data.org/

Up-regulated or higher (50):
4930438A08Rikl AABR07012325.1 AABR07013388.1 AABR07042681.1 AABR07051652.1 AABR07051733.3 AABR07057436.1 AABR07060953.1 AABR07060979.1 AABR07061001.1 AABR07061005.2 AABR07065651.6 AABR07065699.3 AABR07065705.5 AABR07065823.2 Adgrg7 Aox4 Cers3 Clca1 Cnp Ctsz Dgat2l6 Dhtkd1 Glycam1 Hdac6
Htr7 Igkv2-112l2 Igkvl11 Katnal1 Krt32 Lce1m LOC102550441 LOC120100586 Ly6d Man2b2 Pou2f2 RT1-A1 RT1-A2 RT1-CE5 RT1-CE7 Scn10a Serpina3a Sidt1 Tapbp Them5 Tlx1 Trbv1 Trim67 Tuba1c Xkrx

Down-regulated or lower (11):
AABR07065889.2, AC096301.1, Amy1, Bpi, Ca12, Ech1, Hmgn2-ps4, Igfn1, LOC108348096, Proc, Sh3bgr
